Organism: Bradyrhizobium diazoefficiens USDA 110
Source: iModulonDB, dataset modulome
Method: independent component analysis of an RNA expression compendium
Expression variance explained: 0.30%

Member genes:
- bsr3027
- blr8226
- bll0263
- bll0075
- bll3368
- bll3383
- bll3381
- blr3324
- bll3371
- blr3534
- bll3375
- bll3374
- bll0264
- blr3389
- bll3376
- bll3370
- bll3380
- bll3372
- bll3384
- blr7289
- bll3382
- bll3387
- bll3378
- bsl4625
- bsl7691
- bll3379
- blr2099
- blr2095
- blr2096
- blr2097
- blr2098

iModulon: BioR iModulon
Regulator: BioR
Function: Biotin metabolism
Category: Amino acid
Overlap with the known regulon: precision 16%, recall 83%
